Organism: Danio rerio
Source: Alliance of Genome Resources curated wild-type expression (part 3 of 5)
Aspect: zebrafish anatomy

Genes expressed here, continued:
- nkx3-2: (Adult, RNA in situ) PMID:25556858
- rassf2a: (Pharyngula:Prim-15, RNA in situ); (Segmentation:14-19 somites, RNA in situ); 1 more
- gpc1a: (Pharyngula:Prim-5, RNA in situ) PMID:24244720; (Segmentation:20-25 somites, RNA in situ) PMID:24244720
- zbtb1: (Adult, RNA in situ) PMID:25556858
- wwtr1: (Pharyngula:Prim-5, RNA in situ) PMID:26478012
- chrm2a: (Segmentation:26+ somites, RNA in situ); (Hatching:Long-pec, RNA in situ); 5 more
- ckbb: (Pharyngula:Prim-15, RNA in situ); (Segmentation:26+ somites, RNA in situ); 3 more
- kif5ab (kinesin family member 5A, b): (Pharyngula:Prim-5, RNA in situ) PMID:23684767
- aqp7: (Pharyngula:Prim-5, RNA in situ) PMID:30951885
- grid2: (Larval:Day 5, RNA in situ) PMID:17685489; (Larval:Protruding-mouth, RNA in situ) PMID:17685489; 1 more
- gpr161b: (Hatching:Long-pec, RNA in situ); (Pharyngula:High-pec, RNA in situ)
- pax2a: (Pharyngula:Prim-5, RNA in situ) PMID:35980103; (Pharyngula:Prim-5, RNA in situ) PMID:25803583
- clstn3: (Hatching:Long-pec, RNA in situ) PMID:25463516
- hoxc1a: (Adult, RNA in situ) PMID:25556858
- bhlhe40: (Adult, RNA in situ) PMID:25556858; (Adult, RNA in situ) PMID:16678499
- zbtb25: (Adult, RNA in situ) PMID:25556858
- osbp2b: (Adult, RNA in situ) PMID:25556858
- col14a1a: (Pharyngula:Prim-5, RNA in situ) PMID:23325806; (Segmentation:14-19 somites, RNA in situ)
- setdb1a: (Adult, RNA in situ) PMID:25556858
- adamts18: (Segmentation:14-19 somites, RNA in situ)
- cers4b (ceramide synthase 4b): (Adult, RNA in situ) PMID:25556858
- vgll4b: (Pharyngula:Prim-25, RNA in situ) PMID:29454044; (Pharyngula:Prim-5, RNA in situ) PMID:29454044
- alcamb: (Pharyngula:Prim-5, RNA in situ) PMID:16750657; (Pharyngula:Prim-5, RNA in situ); 5 more
- zic2a: (Larval:Day 5, RNA in situ) PMID:27539857; (Segmentation:20-25 somites, RNA in situ); 11 more
- morc2: (Adult, RNA in situ) PMID:25556858
- kcnip1b: (Hatching:Long-pec, RNA in situ); (Pharyngula:High-pec, RNA in situ); 2 more
- znf512: (Adult, RNA in situ) PMID:25556858
- desma: (Adult, RNA in situ) PMID:25556858
- olig3: (Adult, RNA in situ) PMID:25556858
- coq9: (Adult, RNA in situ) PMID:25556858
- si:ch211-170d8.2: (Pharyngula:Prim-5, RNA in situ); (Segmentation:20-25 somites, RNA in situ); 1 more
- zhx3b: (Adult, RNA in situ) PMID:25556858
- tacc2: (Pharyngula:Prim-5, RNA in situ); (Segmentation:26+ somites, RNA in situ); 4 more
- otx5: (Adult, RNA in situ) PMID:25556858; (Segmentation:20-25 somites, RNA in situ) PMID:31223282
- znf503: (Segmentation:26+ somites, RNA in situ); (Pharyngula:Prim-25, RNA in situ); 6 more
- xirp2a: (Pharyngula:Prim-5, RNA in situ) PMID:17123513; (Segmentation:14-19 somites, RNA in situ)
- tpi1b: (Segmentation:26+ somites, RNA in situ); (Hatching:Long-pec, RNA in situ); 5 more
- lrp8: (Pharyngula:Prim-5, RNA in situ) PMID:22364494
- gria4a: (Hatching:Long-pec, RNA in situ) PMID:18224707
- gabrb2a: (Adult, RT-PCR) PMID:27453477
- vps72b: (Adult, RNA in situ) PMID:25556858
- slc6a1b: (Adult, RT-PCR) PMID:27453477; (Segmentation:26+ somites, RNA in situ); 6 more
- col18a1a: (Segmentation:14-19 somites, RNA in situ); (Pharyngula:Prim-5, RNA in situ); 2 more
- lzts2a: (Adult, RNA in situ) PMID:25556858; (Larval:Day 4, RNA in situ) PMID:22057270; 1 more
- dhcr24: (Pharyngula:High-pec, RNA in situ); (Hatching:Long-pec, RNA in situ); 2 more
- nfixa: (Larval:Protruding-mouth, RNA in situ) PMID:23482488
- lhx6a: (Hatching:Long-pec, RNA in situ) PMID:25520628
- ywhah: (Pharyngula:Prim-5, RNA in situ) PMID:17127101; (Segmentation:14-19 somites, RNA in situ) PMID:17127101
- rorca: (Adult, RNA in situ) PMID:25556858
- crhb (corticotropin releasing hormone b): (Larval:Day 5, RNA in situ) PMID:21209207; (Larval:Protruding-mouth, RNA in situ) PMID:25478689
- si:dkeyp-72g9.4: (Segmentation:26+ somites, RNA in situ); (Pharyngula:Prim-15, RNA in situ); 3 more
- zic5: (Hatching:Long-pec, RNA in situ); (Pharyngula:High-pec, RNA in situ); 6 more
- rorb: (Adult, RNA in situ) PMID:25556858
- bcl2l1: (Segmentation:26+ somites, RNA in situ); (Pharyngula:Prim-25, RNA in situ); 7 more
- kat6a: (Adult, RNA in situ) PMID:25556858
- npffr1l3: (Adult, RT-PCR) PMID:33485851
- ntn1a: (Pharyngula:Prim-15, RNA in situ) PMID:26822689; (Pharyngula:Prim-5, RNA in situ) PMID:10207138; 1 more
- tacr1b: (Pharyngula:Prim-5, RNA in situ) PMID:23256992; (Hatching:Long-pec, RNA in situ) PMID:23256992
- gabpa: (Adult, RNA in situ) PMID:25556858
- zbtb37: (Adult, RNA in situ) PMID:25556858
- notch2: (Adult, RNA in situ) PMID:20534844
- atp1a3a: (Pharyngula:Prim-5, RNA in situ); (Segmentation:26+ somites, RNA in situ); 6 more
- gabrg2: (Adult, RT-PCR) PMID:27453477
- klf2a: (Adult, RNA in situ) PMID:25556858
- klhl17: (Adult, RNA in situ) PMID:25556858
- rax: (Adult, RNA in situ) PMID:25556858; (Pharyngula:Prim-5, RNA in situ) PMID:17647295
- nkx2.2a: (Segmentation:14-19 somites, RNA in situ) PMID:21539831; (Segmentation:14-19 somites, RNA in situ) PMID:16226737
- fgfrl1b: (Pharyngula:Prim-5, RNA in situ) PMID:18296487
- rspo3: (Segmentation:20-25 somites, RNA in situ); (Segmentation:26+ somites, RNA in situ); 6 more
- rfx1a: (Adult, RNA in situ) PMID:25556858
- ppp3r1b: (Pharyngula:Prim-5, RNA in situ) PMID:20652955; (Hatching:Long-pec, RNA in situ) PMID:20652955
- irf5 (interferon regulatory factor 5): (Adult, RNA in situ) PMID:25556858
- rtca: (Pharyngula:Prim-25, RNA in situ); (Pharyngula:Prim-15, RNA in situ); 1 more
- auts2a: (Segmentation:10-13 somites, RNA in situ) PMID:28626003; (Segmentation:14-19 somites, RNA in situ) PMID:28626003
- sox10: (Segmentation:14-19 somites, RNA in situ) PMID:32555736; (Adult, RNA in situ) PMID:16828638; 1 more
- mir92b: (Larval:Day 5, RNA in situ) PMID:17711588; (Adult, RNA in situ) PMID:17711588
- ezrb: (Segmentation:26+ somites, RNA in situ); (Pharyngula:Prim-25, RNA in situ); 3 more
- ldlra: (Adult, RNA in situ) PMID:39551948; (Adult, RNA-seq) PMID:39551948
- zgc:165409: (Adult, RNA in situ) PMID:25556858
- dpf1: (Segmentation:20-25 somites, RNA in situ); (Segmentation:26+ somites, RNA in situ); 1 more
- klhl43: (Adult, RNA in situ) PMID:25556858
- agbl5: (Segmentation:26+ somites, RNA in situ); (Segmentation:20-25 somites, RNA in situ); 1 more
- atp1b3b: (Pharyngula:Prim-5, RNA in situ); (Pharyngula:High-pec, RNA in situ); 5 more
- ca16b: (Pharyngula:Prim-25, RNA in situ); (Hatching:Long-pec, RNA in situ)
- lrrn3a: (Pharyngula:Prim-5, RNA in situ); (Hatching:Long-pec, RNA in situ); 6 more
- foxl2a: (Adult, RNA in situ) PMID:25556858
- zgc:174888: (Pharyngula:Prim-5, RNA in situ); (Segmentation:20-25 somites, RNA in situ); 1 more
- znf423: (Adult, RNA in situ) PMID:25556858
- dnaaf5: (Pharyngula:Prim-15, RNA in situ) PMID:42029186; (Pharyngula:Prim-5, RNA in situ) PMID:42029186
- etv5a: (Segmentation:14-19 somites, RNA in situ); (Pharyngula:Prim-5, RNA in situ); 7 more
- elf1: (Adult, RNA in situ) PMID:25556858
- acsbg2: (Segmentation:20-25 somites, RNA in situ); (Pharyngula:Prim-25, RNA in situ); 4 more
- cntn1b: (Adult, RNA in situ) PMID:25556858
- fam222aa: (Pharyngula:Prim-15, RNA in situ); (Pharyngula:Prim-25, RNA in situ); 3 more
- ccna2: (Pharyngula:Prim-15, RNA in situ); (Pharyngula:Prim-25, RNA in situ)
- mir9-7: (Hatching:Long-pec, RNA in situ) PMID:26673698; (Pharyngula:Prim-5, RNA in situ) PMID:26673698
- nav3: (Pharyngula:Prim-15, RNA in situ); (Pharyngula:Prim-25, RNA in situ); 3 more
- sox2: (Pharyngula:Prim-5, RNA in situ) PMID:26663717; (Segmentation:26+ somites, RNA in situ); 4 more
- her13: (Segmentation:20-25 somites, RNA in situ) PMID:21586122; (Pharyngula:Prim-5, RNA in situ)
- dachd: (Hatching:Long-pec, RNA in situ); (Segmentation:26+ somites, RNA in situ); 5 more
- ntrk3b: (Pharyngula:Prim-5, RNA in situ) PMID:29322524; (Pharyngula:Prim-5, RNA in situ) PMID:33391871
- kars1: (Hatching:Long-pec, RNA in situ) PMID:34172899
- vax1: (Adult, RNA in situ) PMID:25556858; (Pharyngula:High-pec, RNA in situ); 1 more
- gabrb4: (Adult, RT-PCR) PMID:27453477
- gli3: (Pharyngula:High-pec, RNA in situ) PMID:15617692
- bcl6b: (Adult, RNA in situ) PMID:25556858
- lrfn5a: (Pharyngula:Prim-25, RNA in situ); (Segmentation:20-25 somites, RNA in situ); 5 more
- pcsk9: (Adult, RNA in situ) PMID:39551948; (Adult, RNA-seq) PMID:39551948
- camkvb: (Pharyngula:Prim-5, RNA in situ) PMID:16450396; (Hatching:Long-pec, RNA in situ) PMID:16450396; 5 more
- zmat3: (Adult, RNA in situ) PMID:25556858
- yap1: (Larval:Protruding-mouth, RNA in situ) PMID:24598795; (Pharyngula:Prim-5, RNA in situ) PMID:19393221; 4 more
- cntnap2b (contactin associated protein 2b): (Pharyngula:Prim-25, RNA in situ) PMID:22937139
- aimp1a: (Hatching:Long-pec, RNA in situ) PMID:34872004; (Larval:Day 4, RNA in situ) PMID:34872004; 2 more
- her8a: (Adult, RNA in situ) PMID:25556858
- sb:cb322: (Segmentation:20-25 somites, RNA in situ); (Pharyngula:Prim-5, RNA in situ); 1 more
- fignl2: (Pharyngula:Prim-5, RNA in situ) PMID:33069857
- prkcaa: (Larval:Protruding-mouth, RNA in situ) PMID:29341136; (Larval:Day 5, RNA in situ) PMID:29341136
- msx1b: (Adult, RNA in situ) PMID:25556858
- jund: (Adult, RNA in situ) PMID:25556858
- stc2a (stanniocalcin 2a): (Segmentation:14-19 somites, RNA in situ); (Hatching:Long-pec, RNA in situ); 3 more
- cers4a: (Adult, RNA in situ) PMID:25556858
- cd9a: (Pharyngula:Prim-25, RNA in situ); (Pharyngula:Prim-15, RNA in situ)
- lhx2b: (Pharyngula:Prim-5, RNA in situ) PMID:16226737; (Pharyngula:Prim-5, RNA in situ) PMID:21471212; 7 more
- prkaa1: (Hatching:Long-pec, RNA in situ); (Segmentation:20-25 somites, RNA in situ); 5 more
- cd99l2: (Pharyngula:Prim-25, RNA in situ); (Pharyngula:Prim-15, RNA in situ)
- sntb1: (Hatching:Long-pec, RNA in situ); (Segmentation:20-25 somites, RNA in situ); 6 more
- npas2 (neuronal PAS domain protein 2): (Adult, RNA in situ) PMID:25556858
- mynn (myoneurin): (Adult, RNA in situ) PMID:25556858
- nkx2-5: (Adult, RNA in situ) PMID:25556858
- evla: (Segmentation:20-25 somites, RNA in situ); (Pharyngula:Prim-25, RNA in situ); 3 more
- actn1: (Pharyngula:Prim-5, RNA in situ) PMID:22253474
- mcm5: (Larval:Protruding-mouth, RNA in situ) PMID:16721065; (Adult, immunohistochemistry) PMID:20534844; 1 more
- celsr1b: (Hatching:Long-pec, RNA in situ) PMID:35213071; (Pharyngula:Prim-5, RNA in situ) PMID:35213071; 1 more
- rab14: (Segmentation:26+ somites, RNA in situ); (Segmentation:20-25 somites, RNA in situ); 4 more
- fscn1b: (Hatching:Long-pec, RNA in situ) PMID:25607881; (Pharyngula:Prim-25, RNA in situ) PMID:25607881
- ddb1: (Larval:Protruding-mouth, RNA in situ) PMID:26225764
- bcat1: (Hatching:Long-pec, RNA in situ); (Pharyngula:High-pec, RNA in situ)
- rassf8b: (Segmentation:14-19 somites, RNA in situ)
- macc1: (Pharyngula:Prim-5, RNA in situ) PMID:23559552
- sox4a (SRY-box transcription factor 4a): (Pharyngula:Prim-25, RNA in situ); (Pharyngula:Prim-15, RNA in situ); 5 more
- im:7141661: (Segmentation:26+ somites, RNA in situ); (Pharyngula:Prim-15, RNA in situ); 5 more
- cul5b: (Adult, RNA in situ) PMID:25556858
- fbxo41 (F-box protein 41): (Adult, RNA in situ) PMID:25556858
- mid1ip1a: (Adult, RNA in situ) PMID:25556858
- eno1a: (Pharyngula:Prim-5, RNA in situ); (Segmentation:20-25 somites, RNA in situ); 5 more
- scn8aa: (Hatching:Long-pec, RNA in situ) PMID:11410161; (Larval:Protruding-mouth, RNA in situ) PMID:18729213
- dmrta2: (Segmentation:14-19 somites, RNA in situ) PMID:22023386; (Adult, RNA in situ) PMID:25556858; 1 more
- adh5: (Hatching:Long-pec, RNA in situ) PMID:12622732
- pcdh7b: (Larval:Protruding-mouth, RNA in situ) PMID:22001682; (Pharyngula:Prim-25, RNA in situ) PMID:22001682
- rab3ip: (Pharyngula:Prim-15, RNA in situ); (Pharyngula:Prim-25, RNA in situ); 3 more
- gbx2: (Pharyngula:Prim-5, RNA in situ) PMID:29289755; (Segmentation:14-19 somites, RNA in situ) PMID:29289755; 2 more
- csnk1da: (Pharyngula:Prim-5, RNA in situ) PMID:18064361
- cdkn2: (Adult, immunohistochemistry) PMID:20534844
- schip1: (Pharyngula:Prim-5, RNA in situ); (Segmentation:20-25 somites, RNA in situ); 1 more
- e4f1: (Adult, RNA in situ) PMID:25556858
- msh6: (Hatching:Long-pec, RNA in situ); (Pharyngula:High-pec, RNA in situ)
- sst6.1: (Adult, RT-PCR) PMID:20472043
- pbx3a: (Pharyngula:Prim-5, RNA in situ)
- pigh: (Pharyngula:High-pec, RNA in situ); (Pharyngula:Prim-15, RNA in situ); 5 more
- rxrab: (Adult, RNA in situ) PMID:25556858
- mef2cb: (Hatching:Long-pec, RNA in situ) PMID:20652955; (Pharyngula:Prim-5, RNA in situ) PMID:24844180; 1 more
- fgfbp3: (Hatching:Pec-fin, RNA in situ) PMID:29551495; (Pharyngula:Prim-5, RNA in situ) PMID:29551495; 3 more
- aqp10a: (Pharyngula:Prim-5, RNA in situ) PMID:30951885
- rars1 (arginyl-tRNA synthetase 1): (Hatching:Long-pec, RNA in situ) PMID:34872004; (Pharyngula:Prim-5, RNA in situ) PMID:34872004; 2 more
- ip6k2b: (Segmentation:20-25 somites, RNA in situ); (Pharyngula:Prim-5, RNA in situ); 1 more
- im:7158479: (Segmentation:20-25 somites, RNA in situ); (Segmentation:26+ somites, RNA in situ); 3 more
- polr1a: (Adult, RNA in situ) PMID:25556858
- zbtb8b: (Adult, RNA in situ) PMID:25556858
- znf148: (Adult, RNA in situ) PMID:25556858
- znhit1: (Adult, RNA in situ) PMID:25556858
- rreb1b: (Adult, RNA in situ) PMID:25556858
- pbx3b: (Pharyngula:Prim-5, RNA in situ) PMID:23684812
- im:7141073: (Pharyngula:Prim-5, RNA in situ); (Segmentation:20-25 somites, RNA in situ); 1 more
- cadm2a: (Larval:Day 5, immunohistochemistry) PMID:21456004
- phc2a: (Segmentation:26+ somites, RNA in situ); (Segmentation:14-19 somites, RNA in situ); 2 more
- unc5b: (Hatching:Long-pec, RNA in situ) PMID:23806443; (Pharyngula:Prim-25, RNA in situ) PMID:23806443
- large1 (LARGE xylosyl- and glucuronyltransferase 1): (Pharyngula:Prim-15, RNA in situ) PMID:18632251
- psat1: (Segmentation:14-19 somites, RNA in situ)
- kcnn2: (Pharyngula:Prim-5, RNA in situ) PMID:33728688; (Hatching:Long-pec, RNA in situ) PMID:33728688
- nptx1l: (Pharyngula:Prim-25, RNA in situ); (Pharyngula:Prim-15, RNA in situ)
- ptmaa (prothymosin alpha a): (Pharyngula:Prim-5, RNA in situ) PMID:18351673
- znf513a: (Pharyngula:Prim-5, RNA in situ); (Pharyngula:Prim-25, RNA in situ); 3 more
- ccnd1: (Segmentation:20-25 somites, RNA in situ); (Pharyngula:Prim-5, RNA in situ); 6 more
- zfhx4: (Segmentation:20-25 somites, RNA in situ); (Segmentation:14-19 somites, RNA in situ); 6 more
- bmp2a: (Adult, RNA in situ) PMID:34685774
- foxg1a: (Segmentation:10-13 somites, RNA in situ) PMID:36520654; (Segmentation:10-13 somites, RNA in situ) PMID:9799423; 16 more
- st8sia5: (Segmentation:26+ somites, RNA in situ) PMID:18642128; (Pharyngula:Prim-5, RNA in situ) PMID:18642128; 1 more
- aff4: (Adult, RNA in situ) PMID:25556858
- cyp26c1: (Segmentation:20-25 somites, RNA in situ) PMID:15979416; (Pharyngula:Prim-5, RNA in situ) PMID:15979416; 2 more
- tp63: (Adult, RNA in situ) PMID:25556858
- lamb2l: (Hatching:Long-pec, RNA in situ) PMID:21246659; (Pharyngula:Prim-5, RNA in situ) PMID:19736328; 1 more
- rgcc: (Hatching:Long-pec, RNA in situ); (Pharyngula:High-pec, RNA in situ); 3 more
- slc2a2: (Pharyngula:Prim-5, RNA in situ) PMID:25294126
- stmn2b: (Pharyngula:Prim-5, RNA in situ); (Pharyngula:Prim-5, RNA in situ) PMID:19272335; 3 more
- fam49al: (Segmentation:20-25 somites, RNA in situ); (Pharyngula:Prim-15, RNA in situ); 3 more
- plp1a (proteolipid protein 1a): (Pharyngula:Prim-5, RNA in situ) PMID:16289898
- aplp2: (Pharyngula:Prim-5, RNA in situ) PMID:34958801
- drd3 (dopamine receptor D3): (Hatching:Long-pec, RNA in situ) PMID:15188433
- otx2a: (Pharyngula:Prim-25, RNA in situ) PMID:8619954
- znf142: (Adult, RNA in situ) PMID:25556858
- nr2f1b: (Hatching:Long-pec, RNA in situ); (Larval:Protruding-mouth, RNA in situ); 12 more
- atp6v0ca: (Pharyngula:Prim-5, RNA in situ); (Pharyngula:Prim-15, RNA in situ); 3 more
- tfdp2 (transcription factor Dp-2): (Adult, RNA in situ) PMID:25556858
- stxbp1b: (Larval:Days 7-13, RNA in situ) PMID:26963117
- psd3l: (Hatching:Long-pec, RNA in situ) PMID:19166982; (Larval:Protruding-mouth, RNA in situ) PMID:19166982; 2 more
- rab5aa: (Pharyngula:Prim-5, RNA in situ) PMID:25478908
- mkxb: (Pharyngula:Prim-5, RNA in situ)
- mtr: (Segmentation:20-25 somites, RNA in situ); (Pharyngula:Prim-15, RNA in situ); 3 more
- hp1bp3: (Adult, RNA in situ) PMID:25556858
- dmrt3a: (Segmentation:26+ somites, RNA in situ); (Pharyngula:Prim-5, RNA in situ); 6 more
- ccng2: (Segmentation:20-25 somites, RNA in situ); (Segmentation:14-19 somites, RNA in situ); 2 more
- ptprk: (Hatching:Long-pec, RNA in situ); (Pharyngula:Prim-25, RNA in situ); 5 more
- mbnl1: (Adult, RNA in situ) PMID:25556858
- crema: (Adult, RNA in situ) PMID:25556858
- gsx1: (Adult, RNA in situ) PMID:25556858
- prmt3: (Adult, RNA in situ) PMID:25556858
- znf692: (Adult, RNA in situ) PMID:25556858
- her15.1: (Larval:Protruding-mouth, RNA in situ) PMID:21688347; (Adult, RNA in situ) PMID:19646228
- efnb2a: (Larval:Day 5, RNA in situ); (Pharyngula:Prim-25, RNA in situ); 9 more
- atf5a: (Pharyngula:Prim-5, RNA in situ) PMID:32663618
- adka: (Pharyngula:Prim-15, RNA in situ); (Segmentation:20-25 somites, RNA in situ); 5 more
- rasl11b (RAS-like, family 11, member B): (Segmentation:14-19 somites, RNA in situ) PMID:18197245
- farsa: (Pharyngula:Prim-5, RNA in situ) PMID:34872004; (Larval:Protruding-mouth, RNA in situ) PMID:34872004; 2 more
- klf7a: (Adult, RNA in situ) PMID:25556858
- olig2: (Adult, RNA in situ) PMID:25556858; (Adult, RNA in situ) PMID:16828638
- mespba: (Adult, RNA in situ) PMID:25556858
- spega: (Pharyngula:High-pec, RNA in situ); (Segmentation:20-25 somites, RNA in situ); 5 more
- bicdl1: (Adult, RNA in situ) PMID:25556858
- ext1c: (Pharyngula:Prim-5, RNA in situ) PMID:15614771
- rprmb: (Pharyngula:Prim-5, RNA in situ) PMID:29636669
- kcnip3b: (Segmentation:26+ somites, RNA in situ); (Segmentation:20-25 somites, RNA in situ); 3 more
- clic4: (Segmentation:14-19 somites, RNA in situ)
- arl4cb: (Pharyngula:Prim-15, RNA in situ); (Segmentation:20-25 somites, RNA in situ); 4 more
- tac3b: (Adult, RT-PCR) PMID:22580006
- nlgn3a: (Hatching:Long-pec, RNA in situ) PMID:20034102; (Hatching:Long-pec, RNA in situ) PMID:20063411; 2 more
- sb:cb319: (Pharyngula:Prim-15, RNA in situ); (Pharyngula:Prim-25, RNA in situ)
- otx2b: (Adult, RNA in situ) PMID:25556858
- ptprna: (Pharyngula:Prim-5, RNA in situ) PMID:11206415
- gria2a: (Hatching:Long-pec, RNA in situ) PMID:18224707
- hivep2b: (Adult, RNA in situ) PMID:25556858
- st8sia4: (Pharyngula:Prim-5, RNA in situ) PMID:18642128
- dpysl5a: (Segmentation:14-19 somites, RNA in situ) PMID:15922676; (Pharyngula:Prim-5, RNA in situ) PMID:15922676
- trim66: (Adult, RNA in situ) PMID:25556858
- syt11a: (Segmentation:20-25 somites, RNA in situ); (Pharyngula:Prim-25, RNA in situ); 3 more
- hmbox1a: (Adult, RNA in situ) PMID:25556858
- tox4a (TOX high mobility group box family member 4 a): (Adult, RNA in situ) PMID:25556858
- sox5: (Adult, RNA in situ) PMID:25556858; (Segmentation:14-19 somites, RNA in situ)
- im:7158329: (Pharyngula:Prim-15, RNA in situ); (Pharyngula:Prim-25, RNA in situ); 3 more
- mgll: (Segmentation:10-13 somites, RNA in situ) PMID:27623930; (Hatching:Long-pec, RNA in situ); 1 more
- ncam2b: (Pharyngula:Prim-5, RNA in situ); (Segmentation:20-25 somites, RNA in situ); 4 more
- si:dkey-157l19.2: (Adult, RNA in situ) PMID:25556858
- hes6 (hes family bHLH transcription factor 6): (Segmentation:14-19 somites, RNA in situ); (Adult, RNA in situ) PMID:25556858
- pdlim1: (Hatching:Long-pec, RNA in situ) PMID:17045553; (Pharyngula:Prim-15, RNA in situ) PMID:17045553
- ptprma: (Pharyngula:Prim-15, RNA in situ); (Pharyngula:Prim-25, RNA in situ)
- fgf13a: (Pharyngula:Prim-15, RNA in situ); (Pharyngula:Prim-5, RNA in situ); 3 more
- nr1d2b: (Adult, RNA in situ) PMID:25556858
- dre-mir-221: (Adult, RNA in situ) PMID:17711588
- abca1a: (Segmentation:26+ somites, RNA in situ); (Pharyngula:Prim-25, RNA in situ); 4 more
- pou3f1: (Segmentation:10-13 somites, RNA in situ) PMID:8674416; (Pharyngula:Prim-5, RNA in situ) PMID:8674416; 6 more
- prr12a: (Hatching:Long-pec, RNA in situ) PMID:38674426
- tal1: (Adult, RNA in situ) PMID:25556858
- gabra1: (Larval:Protruding-mouth, RNA in situ) PMID:20943912; (Adult, RT-PCR) PMID:27453477
- rcc1: (Adult, RNA in situ) PMID:25556858
- ncam1a: (Pharyngula:Prim-15, RNA in situ) PMID:11461158
- gna13b: (Larval:Day 4, RNA in situ) PMID:21113681
- im:7139949: (Hatching:Long-pec, RNA in situ); (Pharyngula:High-pec, RNA in situ); 1 more
- lratd1: (Segmentation:20-25 somites, RNA in situ); (Pharyngula:Prim-5, RNA in situ); 3 more
- rgmd: (Segmentation:26+ somites, RNA in situ); (Pharyngula:Prim-25, RNA in situ); 3 more
- gap43: (Pharyngula:Prim-15, RNA in situ); (Segmentation:26+ somites, RNA in situ); 3 more
- junbb: (Adult, RNA in situ) PMID:25556858
- hic1: (Adult, RNA in situ) PMID:25556858
- cpn1: (Pharyngula:Prim-5, RNA in situ) PMID:28500283; (Segmentation:14-19 somites, RNA in situ) PMID:28500283
- gpr22a: (Segmentation:26+ somites, RNA in situ); (Segmentation:20-25 somites, RNA in situ); 3 more
- dusp2: (Hatching:Long-pec, RNA in situ); (Larval:Day 5, RNA in situ); 1 more
- elavl4: (Pharyngula:Prim-5, RNA in situ) PMID:22023386
- ryr2a: (Pharyngula:Prim-5, RNA in situ) PMID:22168922; (Hatching:Long-pec, RNA in situ) PMID:22168922
- setd2: (Adult, RNA in situ) PMID:25556858
- trmt1: (Adult, RNA in situ) PMID:25556858
- cers2b: (Adult, RNA in situ) PMID:25556858
- stmn2a: (Pharyngula:Prim-5, RNA in situ) PMID:20621975; (Pharyngula:Prim-5, RNA in situ) PMID:19272335
- rnf41: (Pharyngula:Prim-5, RNA in situ) PMID:21596016
- spry1: (Segmentation:20-25 somites, RNA in situ) PMID:18729221; (Pharyngula:Prim-5, RNA in situ) PMID:18729221; 4 more
- bcl2a: (Pharyngula:Prim-5, RNA in situ) PMID:22537491
- sall4: (Adult, RNA in situ) PMID:25556858
- mazb: (Adult, RNA in situ) PMID:25556858
- greb1: (Adult, RT-PCR) PMID:28606834
- unc5da: (Pharyngula:Prim-25, RNA in situ) PMID:23806443; (Pharyngula:Prim-5, RNA in situ) PMID:23806443; 1 more
- dera: (Pharyngula:Prim-15, RNA in situ); (Pharyngula:Prim-25, RNA in situ)
- rhbg: (Hatching:Long-pec, RNA in situ); (Pharyngula:Prim-15, RNA in situ); 2 more
- ybx1: (Adult, RNA in situ) PMID:25556858
- ssbp3b: (Pharyngula:Prim-5, RNA in situ); (Adult, RNA in situ) PMID:25556858
- lamc3: (Larval:Protruding-mouth, RNA in situ) PMID:21246659
- manf: (Adult, immunohistochemistry) PMID:22898306
- lrfn2a: (Pharyngula:Prim-15, RNA in situ); (Pharyngula:Prim-25, RNA in situ)
- lrrtm2: (Pharyngula:Prim-5, RNA in situ); (Segmentation:20-25 somites, RNA in situ); 3 more
- grm6b: (Pharyngula:High-pec, RNA in situ); (Hatching:Long-pec, RNA in situ)
- tenm3: (Segmentation:20-25 somites, RNA in situ); (Pharyngula:Prim-5, RNA in situ); 1 more
- slc1a7a (solute carrier family 1 member 7a): (Adult, RT-PCR) PMID:19941938
- clybl: (Segmentation:14-19 somites, RNA in situ); (Hatching:Long-pec, RNA in situ); 6 more
- isl2b: (Segmentation:20-25 somites, RNA in situ); (Pharyngula:Prim-15, RNA in situ); 5 more
- slitrk2: (Pharyngula:Prim-15, RNA in situ); (Hatching:Long-pec, RNA in situ); 6 more
- calb2b: (Larval:Protruding-mouth, RNA in situ) PMID:20943912
- tacr3a: (Adult, RT-PCR) PMID:22580006
- sst1.2: (Adult, RT-PCR) PMID:20472043
- lrrn1: (Segmentation:20-25 somites, RNA in situ); (Pharyngula:Prim-5, RNA in situ); 2 more
- dre-mir-9-1: (Pharyngula:Prim-5, RNA in situ) PMID:26673698; (Hatching:Long-pec, RNA in situ) PMID:26673698
- rabl6a (RAB, member RAS oncogene family-like 6a): (Segmentation:26+ somites, RNA in situ); (Segmentation:20-25 somites, RNA in situ); 1 more
- ibtk: (Adult, RNA in situ) PMID:25556858
- mef2aa: (Adult, RNA in situ) PMID:25556858; (Segmentation:20-25 somites, RNA in situ); 7 more
- foxc1a (forkhead box C1a): (Adult, RNA in situ) PMID:25556858
- fignl1: (Pharyngula:Prim-25, RNA in situ) PMID:33069857; (Pharyngula:Prim-5, RNA in situ) PMID:33069857
- myt1la (myelin transcription factor 1-like, a): (Larval:Day 4, RNA in situ) PMID:25232846; (Hatching:Long-pec, RNA in situ) PMID:25232846; 4 more
- aplp1: (Pharyngula:Prim-5, RNA in situ) PMID:34958801
- egr3: (Pharyngula:High-pec, RNA in situ); (Segmentation:26+ somites, RNA in situ); 5 more
- scg3: (Pharyngula:Prim-25, RNA in situ); (Pharyngula:High-pec, RNA in situ); 5 more
- lima1a: (Pharyngula:High-pec, RNA in situ); (Pharyngula:Prim-15, RNA in situ); 6 more
- pfkfb4b: (Pharyngula:Prim-25, RNA in situ); (Segmentation:14-19 somites, RNA in situ); 4 more
- clstn2a: (Pharyngula:Prim-5, RNA in situ) PMID:25463516; (Hatching:Long-pec, RNA in situ) PMID:25463516
- meis2b: (Pharyngula:Prim-15, RNA in situ); (Pharyngula:Prim-25, RNA in situ); 3 more
- bsx: (Larval:Day 4, RNA in situ) PMID:32581684
- napbb: (Pharyngula:Prim-15, RNA in situ) PMID:23725763
- epas1a: (Adult, RNA in situ) PMID:25556858
- sb:cb306: (Segmentation:20-25 somites, RNA in situ); (Segmentation:26+ somites, RNA in situ); 2 more
- mef2ca: (Pharyngula:Prim-5, RNA in situ) PMID:20652955
- bach1a (BACH transcriptional regulator 1a): (Adult, RNA in situ) PMID:25556858

Structure: telencephalon
The anterior and dorsal forebrain neuromere. In ray-finned fishes and most pronounced in teleosts the roof plate of the embryonic telencephalon extends laterally with the effect that the paired alar plates forming the hemispheric walls roll out lateroventrally in a process called eversion. This is unlike the development in other vertebrate groups. From Neuroanatomy of the Zebrafish Brain.
Identifier: ZFA:0000079
Parent terms: is a anatomical entity; is a multi-tissue structure; part of forebrain
Child terms with annotated genes: optic recess (11); ventral telencephalon (251); olfactory bulb (268); dorsal telencephalon (290); telencephalic white matter (35); telencephalic ventricle (19); floor plate telencephalic region (4); telencephalic nucleus (141); dorso-rostral cluster (24)
